Organism: Drosophila melanogaster
Source: Gene Ontology annotations
Aspect: biological process
Evidence codes: IBA biological aspect of ancestor; IMP mutant phenotype

Genes annotated directly (3):
- larp (La related protein): involved in, IMP PMID:30772175
- mtSSB (mitochondrial single stranded DNA-binding protein): involved in, IMP PMID:14754882; IBA
- pn (prune): involved in, IMP PMID:25648146

GO term: positive regulation of mitochondrial DNA replication
Any process that increases the rate, frequency or extent of the process in which new strands of DNA are synthesized in the mitochondrion.
Identifier: GO:0090297
Parent terms: is a regulation of mitochondrial DNA replication; is a positive regulation of mitochondrial DNA metabolic process; is a positive regulation of DNA-templated DNA replication
Regulates: positively regulates mitochondrial DNA replication
